Organism: Homo sapiens
Source: Enrichr library Elsevier Pathway Collection
Set type: genes taking part in a curated pathway
Resource: http://www.transgene.ru/disease-pathways/

Genes (16):
AMH, AMHR2, CBX2, CYP11A1, CYP17A1, DHH, FGF9, GATA4, NR0B1, NR5A1, PTGDS, SOX3, SOX9, SRY, STAR, WT1

Set: Testicular Dysgenesis Causes Male Infertility
